Disease: Congenital thrombotic thrombocytopenic purpura
Species: Homo sapiens
Database: Orphanet rare diseases and associated genes
Description: A hereditary form of thrombotic thrombocytopenic purpura (TTP) characterized by profound peripheral thrombocytopenia, microangiopathic hemolytic anemia (MAHA) and single or multiple organ failure of variable severity.
Identifier: ORPHA:93583
Parent terms: is a Genetic thrombotic microangiopathy; is a Rare genetic coagulation disorder; is a Thrombotic thrombocytopenic purpura

Associated genes (1):
- ADAMTS13 (ADAM metallopeptidase with thrombospondin type 1 motif 13): disease-causing germline mutation(s) (loss of function), PMID:25587650
